GO term: positive regulation of establishment of T cell polarity
Species: Xenopus tropicalis
Database: Gene Ontology annotations
Description: Any process that activates or increases the frequency, rate or extent of establishment of T cell polarity.
Identifier: GO:1903905
Synonyms: positive regulation of establishment of T lymphocyte polarity; positive regulation of establishment of T-cell polarity; positive regulation of establishment of T-lymphocyte polarity; positive regulation of T cell polarization; positive regulation of T lymphocyte polarization; positive regulation of T-cell polarization
Parent terms: is a positive regulation of T cell activation; is a regulation of establishment of T cell polarity
Regulates: positively regulates establishment of T cell polarity
Aspect: biological process
Evidence codes: IBA biological aspect of ancestor

Genes annotated directly (1):
- dock8 (dedicator of cytokinesis 8): involved in, IBA
